Organism: Schizosaccharomyces pombe
Source: Gene Ontology annotations
Aspect: cellular component
Evidence codes: IBA biological aspect of ancestor

Genes annotated directly (3):
- cdc48: part of, IBA
- npl4 (ubiquitin ligase complex subunit Npl4): part of, IBA
- ufd1 (Hrd1 ubiquitin ligase complex subunit Ufd1): part of, IBA

GO term: VCP-NPL4-UFD1 AAA ATPase complex
A multiprotein ATPase complex required for the efficient dislocation of ER-lumenal degradation substrates, and their subsequent proteolysis by the proteasome. In budding yeast, this complex includes Cdc48p, Npl4p and Ufd1p proteins. In mammals, this complex includes a hexamer of VCP/p97 (a cytosolic ATPase) and trimers of each of its cofactors UFD1L and NPL4 (NPLOC4) (e.g. a 6:3:3 stoichiometry).
Identifier: GO:0034098
Synonyms: p97-Ufd1-Npl4 complex
Parent terms: is a membrane protein complex; is a endoplasmic reticulum protein-containing complex; part of endoplasmic reticulum membrane
